Organism: Mus musculus
Source: miEAA, miRTarBase mature

microRNAs (6):
- mmu-miR-3090-3p
- mmu-miR-665-3p
- mmu-miR-509-5p
- mmu-miR-1897-3p
- mmu-miR-3082-5p
- mmu-miR-466g

microRNA set: Mrpl11
